Organism: Homo sapiens
Source: KEA3, STRING library
Content: functional partners from STRING

Associated proteins (596):
A1BG-AS1, AANAT, ABCA4, ABCG4, ABI1, ACKR2, ACKR3, ACKR4, ACKR5, ADCY3, ADCY9, ADGRV1, ADORA1, ADORA2A, ADORA2B, ADORA3, ADRA1A, ADRA1B, ADRA1D, ADRA2A, ADRA2B, ADRA2C, ADRB1, ADRB2, ADRB3,
AGTR1, AGTR2, AIF1, AIF1L, AIPL1, AKT1, AKT2, AKT3, ALB, ALDH7A1, ANKRD33, APBA2, APLNR, ARF1, ARF4, ARF5, ARHGDIA, ARHGEF7, ARL13B, ARL2, ARL3, ARR3, ARRB1, ARRB2, ASPN,
ATP10B, ATP2A2, ATP8A2, AVPR1A, AVPR1B, AVPR2, AXL, B3GALT4, BAALC, BBS1, BDKRB1, BEST1, BMX, BROX, BRS3, C3orf18, CA2, CABP1, CABP2, CABP4, CABP5, CABP7, CACNA1F, CACNA2D4, CALB1,
CALB2, CALCR, CALM1, CALM2, CALM3, CALML3, CALML4, CALML5, CALML6, CALN1, CAV1, CBY3, CCKAR, CCKBR, CCR1, CCR10, CCR2, CCR3, CCR4, CCR5, CCR6, CCR7, CCR8, CCR9, CCRL2,
CD40LG, CDC42, CDC42BPA, CDC50A, CDHR1, CEP290, CERKL, CETN1, CETN2, CETN3, CHM, CHP1, CHP2, CHUK, CIB1, CIB2, CIB3, CIB4, CKAP4, CLTC, CLXN, CMKLR1, CMKLR2, CNGA1, CNGA3,
CNGB1, CNGB3, CNR1, CNR2, CNTF, CRB1, CRLF1, CROCC, CRX, CRYBA1, CRYBA4, CRYBB1, CRYGD, CRYGN, CX3CR1, CXCR1, CXCR2, CXCR3, CXCR4, CXCR5, CXCR6, CYTH3, DACT3, DHH, DLG4,
DNAJB6, DRC8, DRD1, DRD2, DRD3, DRD4, DRD5, DYSF, EDNRA, EDNRB, EEF2, EFCAB11, EFCAB13, EFCAB3, EFCAB6, EFCAB7, EFCAB9, EFHD1, ELOVL4, EZR, FFAR4, FGR, FIZ1, FOLR1, FOLR2,
FOLR3, FPR1, FPR2, FPR3, FZD2, GABRR1, GALR1, GALR2, GALR3, GHRH, GHSR, GIT1, GIT2, GNA11, GNA15, GNAI1, GNAI2, GNAI3, GNAO1, GNAT1, GNAT2, GNAT3, GNB1, GNB2, GNB3,
GNB4, GNB5, GNG10, GNG11, GNG12, GNG13, GNG2, GNG3, GNG4, GNG5, GNG7, GNG8, GNGT1, GNGT2, GNRHR, GPR101, GPR119, GPR12, GPR135, GPR139, GPR142, GPR148, GPR150, GPR151, GPR158,
GPR161, GPR173, GPR176, GPR179, GPR19, GPR21, GPR22, GPR25, GPR26, GPR27, GPR3, GPR31, GPR33, GPR37, GPR37L1, GPR39, GPR45, GPR50, GPR52, GPR6, GPR61, GPR62, GPR63, GPR65, GPR78,
GPR83, GPR84, GPR85, GPR87, GPR88, GRB2, GRK2, GRK3, GRK7, GRM1, GRM6, GRPR, GTPBP4, GUCA1A, GUCA1B, GUCA1C, GUCA2A, GUCY2C, GUCY2D, GUCY2F, GUF1, GUK1, H2AZ2, HASPIN, HCAR1,
HCAR2, HCAR3, HCRTR1, HCRTR2, HDAC5, HOXD12, HPCA, HPCAL1, HPCAL4, HRH2, HRH3, HRH4, HRK, HTR1A, HTR1B, HTR1D, HTR1E, HTR1F, HTR2A, HTR2B, HTR2C, HTR4, HTR5A, HTR6, HTR7,
ICMT, IFT88, IHH, IKBKB, IKBKE, IL4I1, IMPG1, INPP5E, INTS3, IQCB1, ITGA11, ITPKB, ITPR2, KCND2, KCND3, KCNIP1, KCNIP2, KCNIP3, KCNIP4, KCNJ3, KDM1A, KDM1B, KIF3A, KISS1R, KRT84,
KRT85, LCA5, LHCGR, LIN7C, LMOD1, LPAR1, LPAR2, LPAR3, LRAT, LRIT3, LRRK1, LRRK2, LSP1, LTB4R, LTB4R2, MAOA, MAOB, MAS1, MC1R, MC2R, MC3R, MC4R, MC5R, MCHR1, MCHR2,
MERTK, MGAT4C, MLNR, MPP3, MPP4, MTNR1A, MTNR1B, MUC7, MYL1, MYL10, MYL11, MYL12A, MYL12B, MYL2, MYL3, MYL4, MYL5, MYL6, MYL6B, MYL7, MYL9, MYLK, MYO7A, MYO7B, NCALD,
NCK1, NCK2, NCS1, NEFL, NEURL1B, NMBR, NMNAT1, NMUR1, NMUR2, NOS3, NPBWR1, NPBWR2, NPFFR1, NPFFR2, NPHP3, NPHP4, NPR1, NPR2, NPSR1, NPY1R, NPY2R, NPY4R, NPY5R, NR1D1, NR2E3,
NRL, NSF, NTSR1, NTSR2, NUCLEOLIN, NXNL1, NXNL2, NYX, OCLN, OCM, OCM2, OPN1LW, OPN1SW, OPN3, OPN4, OPN5, OPRD1, OPRK1, OPRL1, OPRM1, OR1L8, OR5K3, OR5K4, OR5P2, OTX2,
OXER1, OXTR, PALM, PALM3, PAX6, PBK, PCP2, PDC, PDE4A, PDE4B, PDE4C, PDE4D, PDE5A, PDE6A, PDE6B, PDE6C, PDE6D, PDE6G, PDE6H, PDE8A, PDE8B, PLD1, PLD2, PLEK, PLIN2,
POU4F2, PPFIA1, PPM1H, PPP1R14A, PPP3R1, PPP3R2, PRCD, PRKRA, PRLHR, PROKR1, PROKR2, PROM1, PRPH2, PTGDR, PTGER1, PTGER2, PTGER3, PTGER4, PTGFR, PTGIR, PTK2, PVALB, PXN, RAB11A, RAB13,
RAB28, RAB8A, RASA4B, RAX, RAX2, RBP3, RCC1L, RCE1, RCVRN, RD3, RDH11, RDH12, RDH14, RDH5, RDH8, RETSAT, RGR, RGS1, RGS11, RGS19, RGS2, RGS7, RGS7BP, RGS9, RGS9BP,
RHAG, RHBDL3, RHCE, RHD, RHEB, RHO, RHOA, RIPK4, RLBP1, RNASEL, RNF111, ROCK1, ROCK2, ROM1, RP1, RPE65, RPGR, RPGRIP1, RPS6, RPS7, RRH, RS1, RTBDN, RXFP3, RXFP4,
SAG, SCGN, SDF4, SDR9C7, SHH, SLC24A1, SLC24A2, SLC25A18, SLC35F3, SMPD4, SNCA, SNCB, SNCG, SPATA21, SPATA7, SPECC1L, SRC, SRGAP3, SSTR1, SSTR2, SSTR3, SSTR4, SSTR5, STMN4, STX3,
TAAR1, TAAR2, TAAR5, TAAR6, TAAR8, TAAR9, TARBP2, TBATA, TBK1, TBXA2R, TEKT5, TESC, TJP1, TLE1, TLE2, TLE3, TLE5, TLE6, TMEM218, TMX3, TNNC1, TNNC2, TRHR, TRPM1, TULP1,
TULP2, TULP3, TWIST1, TXK, UCKL1, UNC119, UNC119B, USH1C, USH1G, USH2A, USP32, UTS2R, VEPH1, VSNL1, VSX1, VSX2, WDR17, WHRN, XCR1, ZFR2, ZSWIM7

Kinase: GRK1 (G protein-coupled receptor kinase 1)
